H3K9me1_keratinocyte_hg19_1
Homo sapiens, Harmonizome dataset ENCODE Histone Modification Site Profiles

Set type: histone modification site profile
Association: gene-histone modification site profile associations by modification of histone near gene in cell line
Measurement: histone DNA-binding by ChIP-seq

Genes (2116):
A4GALT, AAAS, AARSD1, AATF, ABCA15P, ABCA7, ABCB6, ABCC2, ABCC4, ABCE1, ABCF2, ABCF3, ABHD16B, ABHD17A, ABHD18, ABLIM1, ABRACL, ACAD11, ACAD9, ACAT2, ACBD3, ACER2, ACOT7, ACOX1, ACP2,
ACRV1, ACTB, ACTR10, ACTR3B, ACTR5, ACTR8, ACYP1, ADAM1A, ADAM8, ADAM9, ADAMTS14, ADAMTS17, ADAMTS4, ADCK5, ADCY3, ADHFE1, ADORA1, AFG2B, AFG3L1P, AGPAT2, AHNAK2, AIFM3, AIRIM, AK8, AKAP17A,
AKAP5, AKAP8L, AKR7A2, AKT1, AKT1S1, AKTIP, ALAD, ALDH16A1, ALDH1B1, ALDH2, ALDOA, ALDOC, ALG2, ALKBH2, ALKBH8, AMIGO2, AMIGO3, AMMECR1, AMT, ANAPC10, ANAPC15, ANGPTL4, ANKMY1, ANKRA2, ANKRD11,
ANKRD13D, ANKRD52, ANKRD54, ANKZF1, ANXA3, ANXA7, AP1G2, AP1S1, AP2S1, AP3B2, APBA1, APEH, APLF, APOBEC3A, APOL4, APRT, APTX, AQP9, ARFGAP1, ARFIP2, ARG2, ARGLU1, ARHGAP35, ARHGAP8, ARHGEF38,
ARL16, ARL6IP1, ARMC2, ARMC6, ARMCX3, ARMH1, ARSA, ASB7, ASH1L, ATG2B, ATG9A, ATMIN, ATP11C, ATP13A1, ATP13A2, ATP2C1, ATP5F1D, ATP5MK, ATP6V0A1, ATP6V1C2, ATP6V1G2, ATP8B2, ATPAF2, ATXN7L1, ATXN7L2,
AVEN, B3GNT3, B3GNT8, B3GNT9, B9D1, B9D2, BACE1-AS, BACH1, BANF1, BASP1, BBC3, BBOX1, BBS1, BCAM, BCAS2, BCKDHA, BCL2L2, BCL2L2-PABPN1, BCRP2, BCS1L, BDH2, BECN1, BHLHE22, BICD2, BLOC1S1,
BLOC1S1-RDH5, BLOC1S6, BLVRB, BLZF1, BOP1, BORCS6, BORCS8, BORCS8-MEF2B, BRD1, BRD4, BRF1, BRICD5, BRME1, BRWD1, BRWD1-AS1, BSX, BTBD1, BTBD19, BTBD9, BTD, BTG2, BUB1B, C15orf40, C16orf46, C18orf32,
C19orf25, C19orf53, C1orf210, C1orf216, C1orf226, C1orf56, C1QTNF6, C21orf91-OT1, C22orf23, C22orf39, C2CD2L, C2CD5, C2orf76, C3orf62, C4orf33, C6orf120, C8orf33, C8orf44, C8orf44-SGK3, CACNA1I, CACNB1, CACNG2, CALCOCO2, CALM3, CAMK4,
CAMP, CAMSAP3, CAPN3, CAPN5, CAPN8, CAPNS1, CARD19, CASKIN2, CASP9, CATSPER3, CATSPERG, CAVIN2, CAVIN3, CBLC, CC2D1A, CCDC102A, CCDC117, CCDC120, CCDC121, CCDC122, CCDC127, CCDC159, CCDC18, CCDC197, CCDC25,
CCDC43, CCDC63, CCDC71, CCDC86, CCDC87, CCDC97, CCL22, CCN2, CCN5, CCND3, CCNF, CCNL2, CCS, CCT7, CD164L2, CD320, CD3D, CD3G, CD40, CD68, CD83, CDC14B, CDC27, CDC37, CDC42SE1,
CDC6, CDCA5, CDH24, CDK16, CDK19, CDK5RAP1, CDK5RAP3, CDKL1, CDKN1B, CDKN2A, CDKN2B-AS1, CDS2, CEACAM1, CEACAM6, CEBPZ, CENPBD1P, CENPO, CENPT, CEP152, CEP170B, CEP20, CEP250, CEP55, CEP76, CEP78,
CEP83, CERS2, CERT1, CES2, CFAP119, CFAP263, CFAP58, CFAP70, CFAP77, CFL1, CFL2, CGN, CHAC1, CHI3L2, CHKB, CHKB-CPT1B, CHLSN, CHML, CHMP3, CHP1, CHPF2, CHRAC1, CHRNB1, CHST7, CHSY1,
CHTF8, CHUK, CIAO2B, CIMAP1C, CIRBP-AS1, CISD3, CITED2, CLASRP, CLDN1, CLDN14, CLDN2, CLDN7, CLDND1, CLEC16A, CLIC6, CLIP1, CLMN, CLPS, CMTM2, CNKSR1, CNOT3, CNPY1, CNPY4, CNTD1, COA3,
COL15A1, COL18A1, COL5A3, COMMD10, COPRS, COPS3, COQ4, COQ8A, CORO1A, CORO7, CORO7-PAM16, COX17, COX7C, CPA6, CPSF4, CPT1C, CPT2, CRB3, CRELD1, CRYAA, CRYBA2, CRYBB2, CRYBG2, CSKMT, CSN1S2BP,
CSNK1D, CSNK2A2, CSRNP2, CSRP1, CST11, CSTF2, CSTF2T, CTDP1, CTR9, CTSB, CTSK, CUEDC1, CUTC, CX3CL1, CXCL1, CXCL3, CXCR2, CYB561D2, CYFIP1, CYP26C1, CYP4F11, CYTH1, DAB2IP, DACT1, DANCR,
DAOA, DAPL1, DAZAP2, DBI, DBN1, DBNDD2, DBNL, DBT, DCAF10, DCAF13, DCAF15, DCK, DCTN5, DCTPP1, DCUN1D2, DDA1, DDR2, DDX23, DDX24, DDX28, DDX52, DDX54, DDX56, DEFB134, DENND10,
DENND10P1, DENND3, DENND4A, DENND5A, DENR, DEPP1, DERL1, DGCR5, DGCR6L, DGKE, DHCR7, DHRS13, DIABLO, DIAPH1, DIDO1, DISP2, DIXDC1, DKFZP434J0226, DKK4, DMAC2, DMAC2L, DMC1, DMTF1, DNAAF19, DNAAF4-CCPG1,
DNAH1, DNAH5, DNAJB1, DNAJB14, DNAJC21, DNAJC5, DNASE1L3, DNLZ, DOHH, DOK4, DPF2, DPH2, DPH7, DPP3, DPP8, DPY19L3, DRAM2, DRAXIN, DRC10, DRG2, DRP2, DSC1, DSCC1, DSE, DTWD1,
DTX3, DUS2, DUSP1, DUSP16, DUSP18, DUSP28, DUSP3, DYM, DYNLT1, DYNLT4, E2F4, EBP, ECSIT, EDN2, EDNRA, EEF1B2, EEF2, EFHC1, EFL1, EFTUD2, EGLN2, EGLN3, EI24, EID3, EIF1AD,
EIF2A, EIF4E2, ELF3, ELF4, ELK1, ELMOD3, ELOVL7, ELP6, EMC10, EMC2, EMC7, EMG1, EML1, EMP1, EMSY, ENDOG, ENDOV, ENTPD3-AS1, ENTPD6, ENTR1, ENY2, EP300, EPB41L4B, EPHA2, EPX,
ERCC2, ESCO1, ESD, ETV3, ETV4, EXD3, EXOC8, EXOSC5, F3, FADS2, FAM117A, FAM131A, FAM169A, FAM216B, FAM227B, FAM241B, FAM24B, FAM24B-CUZD1, FARSA, FAT2, FAT4, FAXDC2, FBL, FBP1, FBXL6,
FBXL9P, FBXO15, FBXO17, FBXO22, FBXO3, FBXO45, FBXO48, FBXO5, FBXW9, FCHSD2, FDXR, FEM1C, FETUB, FEZ2, FGD4, FGF1, FGF14-IT1, FHAD1, FIS1, FKBP11, FKBP15, FKBP2, FKRP, FLCN, FLJ12825,
FLJ23867, FLOT2, FLVCR1, FLVCR1-DT, FLVCR2, FMN1, FOS, FOXJ2, FOXRED1, FRG1BP, FRMD8, FSD2, FSIP1, FTH1, FTL, FTSJ3, FUCA1, FURIN, FUT3, FYRD1, GABPB1, GABPB1-IT1, GAL3ST1, GAN, GAREM1,
GARIN5A, GATD1, GBA1, GBP6, GCAT, GCDH, GCOM1, GDAP2, GDE1, GDI1, GEMIN7, GET3, GFER, GFOD2, GFUS, GGCT, GGNBP2, GGT1, GID4, GID8, GIGYF1, GINS4, GIPC1, GIT2, GLCE,
GLI1, GLRX3, GMPPA, GNAT2, GNAZ, GNPDA1, GNPDA2, GNPTG, GNS, GOLGA7, GOLT1B, GPA33, GPATCH11, GPBAR1, GPI, GPN1, GPN2, GPNMB, GPR183, GPRC5C, GPS2, GPX1, GPX2, GRAMD4, GREB1,
GREP1, GRHL3, GRHPR, GRIK1, GRIK5, GRM4, GRN, GSG1, GSK3A, GSTP1, GSX1, GTF2H1, GTF3A, GTPBP4, GTSE1, GTSE1-DT, GUCA1B, GUCD1, GYG1, GYS1, H1-0, H2BC21, HACL1, HACL2, HAL,
HASPIN, HAUS2, HCFC1R1, HCG25, HCG26, HCST, HDGFL2, HEATR5B, HEATR6, HECTD3, HECTD4, HEMK2, HES7, HGS, HIRIP3, HLA-E, HM13, HNRNPAB, HNRNPLL, HOMEZ, HOOK3, HOTAIRM1, HOXA1, HOXA6, HPCAL4,
HPS1, HPS4, HPS5, HPS6, HRAS, HRH1, HS1BP3, HSBP1L1, HSD17B2, HSD3BP4, HSF1, HSF2, HSPB3, HSPB8, HTR1B, HTR2A, HYAL3, HYKK, ID3, IDH2, IDH3A, IDH3G, IFI27L1, IFIT2, IFNE,
IFRD2, IFT20, IGDCC4, IGFBP3, IGFBPL1, IGFL2, IGFL4, IGFN1, IGHMBP2, IGSF9, IKBKG, IL10RB, IL17RD, IL17RE, IL18BP, IL1R1, IL1R2, IL2RG, IL36G, IL36RN, IL4, IL7R, ILF2, IMPDH2, INE2,
INKA1, INO80E, INSL4, INSM2, INTS14, INTS4, IP6K3, IPO9, ISG20, ISY1, ISY1-RAB43, ISYNA1, ITFG1, ITGB1BP2, ITGB2, ITIH3, ITPA, IZUMO1, IZUMO1R, IZUMO4, JAG2, JAK2, JPH1, JPT1, JRK,
JUN, KANSL2, KARS1, KAT14, KAT8, KATNBL1, KBTBD4, KBTBD6, KCNAB3, KCNE2, KCNH4, KCNK6, KCNN3, KCTD18, KCTD4, KDM1B, KDM6B, KDR, KHK, KHSRP, KIAA1328, KIAA1958, KIAA2013, KIF1C, KLF7,
KLF8, KLHDC3, KLHL11, KLHL2, KLHL26, KLHL36, KLHL41, KLK11, KLK9, KMT2D, KRABD3, KRI1, KRT10, KRT18, KRT19, KRT3, KRT5, KRT6A, KRT76, KRT8, KRT80, KY, L2HGDH, LACC1, LAMTOR2,
LAP3, LBX1, LCE1E, LCTL, LDLRAD1, LEAP2, LENG1, LEPROTL1, LETM1, LGALS3BP, LHFPL5, LHX6, LHX9, LIG1, LIMA1, LIMK2, LIN37, LIN7B, LINC00111, LINC00114, LINC00163, LINC00239, LINC00311, LINC00426, LINC00520,
LINC00575, LINC00596, LINC01555, LINC01588, LINC02716, LINC02872, LINC02902, LINC02915, LINC03042, LINS1, LIPT1, LMAN2, LMO2, LNP1, LOC100128361, LOC100129027, LOC100129361, LOC100129518, LOC100129550, LOC100130880, LOC100132781, LOC100133286, LOC100294362, LOC100505658, LOC100506474,
LOC100506548, LOC100506713, LOC100507564, LOC143666, LOC145474, LOC148413, LOC148696, LOC257396, LOC283070, LOC284023, LOC286238, LOC339807, LOC399815, LOC401463, LOC653486, LOC728743, LOC729966, LOC731424, LOC91450, LPAR2, LRCH4, LRP5L, LRPPRC, LRRC14, LRRC46,
LRRC57, LRRC69, LRRC75B, LSM14B, LTAP1, LURAP1, LY6D, LYG2, LYPD3, LYPLA2, LZTR1, MAB21L2, MAD2L1, MAD2L2, MADD, MAEA, MAF1, MAFF, MAGOH, MALL, MAMDC4, MAN1A2, MAN1B1, MAN2B1, MAN2C1,
MANBA, MAP1S, MAP2K7, MAP3K12, MAP3K6, MAP4K2, MAP7D1, MAPK12, MAPK7, MARK3, MARS1, MAST1, MATN1, MAVS, MBD3, MBD6, MCCD1, MCF2L, MCF2L-AS1, MCHR1, MCRIP2, MCTP2, MDFI, MDN1, MEA1,
MEAF6, MED14, MED18, MED21, MED25, MEIOB, MESD, MFAP2, MFAP4, MFAP5, MFSD12, MGAT1, MGAT4B, MGAT5, MGP, MGRN1, MIER2, MIGA2, MIR107, MIR1181, MIR1204, MIR1224, MIR1225, MIR1236, MIR1248,
MIR1276, MIR1281, MIR1284, MIR1286, MIR1291, MIR1292, MIR1306, MIR1307, MIR133A1, MIR137, MIR144, MIR1470, MIR148A, MIR148B, MIR150, MIR1539, MIR181A1, MIR181B1, MIR190A, MIR190B, MIR1910, MIR1914, MIR193B, MIR2110, MIR22,
MIR2682, MIR2909, MIR3064, MIR3146, MIR3148, MIR3165, MIR330, MIR340, MIR3618, MIR362, MIR3646, MIR3648-1, MIR3687-1, MIR3926-1, MIR3926-2, MIR3939, MIR3941, MIR3973, MIR4256, MIR4263, MIR4271, MIR4273, MIR4284, MIR4291, MIR4295,
MIR4311, MIR4312, MIR4423, MIR4441, MIR4449, MIR4461, MIR4469, MIR4505, MIR4510, MIR4515, MIR4519, MIR451A, MIR451B, MIR4521, MIR4646, MIR4657, MIR4676, MIR4706, MIR4708, MIR4721, MIR4732, MIR4734, MIR4745, MIR4749, MIR4755,
MIR4757, MIR4764, MIR4766, MIR4769, MIR4781, MIR500B, MIR501, MIR5047, MIR554, MIR563, MIR575, MIR581, MIR647, MIR658, MIR663A, MIR711, MIR744, MIR760, MIR769, MIR885, MIR9-1, MIR937, MIR942, MITF, MLF2,
MLLT10P1, MLLT11, MLLT6, MLX, MMS19, MNMIP1, MNX1, MOB3A, MOCS2, MORC4, MORN1, MPG, MPP4, MPRIP, MPV17L2, MR1, MRGBP, MRGPRX1, MRM1, MRPL10, MRPL21, MRPL24, MRPL28, MRPL39, MRPL41,
MRPL43, MRPL44, MRPL46, MRPL58, MRPS11, MRPS12, MRPS25, MRPS7, MSC, MSX2, MT1G, MTFR1, MTMR4, MTRNR2L8, MTX3, MUC12, MUTYH, MX2, MYCBP, MYG1, MYL5, MYMK, MYO18A, MYO1C, MYOG,
MYZAP, MZB1, NAA20, NAA80, NAGK, NAP1L2, NAPRT, NATD1, NBPF1, NBPF15, NCAPD2, NCKIPSD, NDUFA7, NDUFAF7, NDUFAF8, NDUFB10, NDUFB11, NDUFS1, NDUFS2, NDUFS3, NDUFS7, NDUFS8, NECAB3, NEK3, NEK9,
NELFA, NELFCD, NEMP2, NENF, NEU1, NEU2, NFE2, NFKBIA, NFKBID, NFKBIL1, NFRKB, NFS1, NFX1, NGB, NGRN, NIT2, NKIRAS1, NME4, NME6, NME7, NOB1, NOC3L, NOD2, NOL10, NOL12,
NOLC1, NOP16, NOXA1, NOXO1, NPAS4, NPLOC4, NPM3, NPRL2, NPTXR, NPY4R, NR1H3, NR2C2, NR2C2AP, NRAD1, NRIP2, NRN1L, NSFL1C, NSUN2, NSUN5, NT5DC3, NTHL1, NTN3, NUBP2, NUDC, NUDCD1,
NUDT21, NUDT22, NUDT9, NUP214, NUP58, NUP93, NUPR1, NUTF2, NXPE3, NXPH4, ODAD3, ODC1, OGFOD1, OGN, OPA3, OPHN1, OR2S2, ORAI3, ORC6, ORMDL1, ORMDL3, OS9, OSBPL3, OSBPL7, OTUB2,
OTULIN, OVCA2, P2RY4, P4HB, PACS1, PACSIN2, PALB2, PAM16, PAMR1, PAN2, PAQR7, PARL, PARP11, PARP14, PATJ, PAX9, PAXBP1-AS1, PBXIP1, PC, PCBP1, PCBP1-AS1, PCBP2, PCDHGC5, PCGF2, PCNA,
PCOLCE2, PCYOX1, PCYT2, PDCD11, PDF, PDGFRA, PDHB, PDLIM7, PDPK1, PDS5B, PDXP, PDZD7, PEMT, PER1, PES1, PEX12, PFKM, PGBD4, PGD, PGGT1B, PGM3, PGP, PHAF1, PHB2, PHC3,
PHETA2, PHF12, PHF19, PHF24, PHKB, PHLDA2, PHLPP2, PHOX2B, PHPT1, PHRF1, PHTF2, PHYKPL, PI4KA, PICK1, PIF1, PIGN, PIGP, PIGR, PIGT, PIGY, PIK3R2, PIN4, PIP4K2C, PIR, PIR-FIGF,
PISD, PISRT1, PITHD1, PITPNM3, PLA2G15, PLA2G4E, PLAT, PLAUR, PLCXD2, PLEKHB2, PLEKHG3, PLEKHG5, PLGRKT, PLIN3, PLPBP, PLPP1, PLPP6, PMM2, PMPCA, PMPCB, PMS1, PMVK, PNKP, PNN, PNPLA6,
POC1A, PODNL1, POLD1, POLD4, POLDIP3, POLE4, POLK, POLM, POLN, POLR1E, POLR2F, POLR2G, POLR3H, POMT1, POP7, POU2F3, POU4F3, PPARD, PPBP, PPIL4, PPM1J, PPOX, PPP1R15A, PPP1R16A, PPP1R37,
PPP1R7, PPP3CB, PPP4C, PPRC1, PRAF2, PRDX5, PREB, PRECSIT, PRIM2, PRKACA, PRKCSH, PRKD3, PRMT2, PROCA1, PROM2, PRPF31, PRPF6, PRPS1, PRR7, PRRC1, PRRC2B, PRSS8, PRXL2C, PSAPL1, PSCA,
PSEN1, PSENEN, PSMA3, PSMA4, PSMB4, PSMC1, PSMC2, PSMC5, PSMD11, PSRC1, PTAFR, PTCD1, PTCH1, PTGES, PTOV1, PTPN6, PTPRH, PTRH2, PTRHD1, PUM3, PURB, PUS7, PVT1, PYCR3, RAB11A,
RAB11B, RAB11FIP3, RAB17, RAB20, RAB21, RAB25, RAB31, RAB34, RAB3D, RAB40C, RAB4B, RAB4B-EGLN2, RABAC1, RABEP1, RABIF, RABL6, RAD23A, RAD51, RAD51B, RAD54B, RAD54L, RAD54L2, RAE1, RALGAPA1, RALGPS2,
RANBP10, RANBP6, RANGRF, RAPGEFL1, RASGEF1B, RASSF1, RASSF10, RASSF4, RBBP4, RBBP5, RBIS, RBM10, RBM15B, RBM23, RBM4B, RBM5-AS1, RBM8A, RBSN, RCBTB1, RCL1, RECK, RECQL, RECQL4, RECQL5, REEP2,
RELCH, RER1, RETREG2, RETSAT, REX1BD, RFX5, RFXANK, RGS2, RHBDL1, RHBDL2, RHOD, RHOJ, RIBC1, RIC8A, RILPL1, RIN1, RIPK1, RNASE7, RNASE8, RNASEH2A, RNASEK, RNASEK-C17orf49, RNF103, RNF112, RNF114,
RNF138P1, RNF152, RNF170, RNF181, RNF208, RNF25, RNF26, RNF39, RNF40, RNPC3, RNU12, ROCK1P1, ROGDI, ROMO1, RP1L1, RPL15, RPL19, RPL19P12, RPL22, RPL35, RPL38, RPL39, RPL7, RPL8, RPLP0,
RPLP1, RPRD1B, RPS11, RPS16, RPS2, RPS28, RPS6KA4, RPS7, RPSA, RPUSD3, RRAGA, RRM1, RRP1, RTBDN, RTCA, RTRAF, RUBCNL, RUFY3, RUNDC1, RUNX1, RUSC1-AS1, RWDD2A, RXFP4, S100A1, S100A6,
S100A8, S100A9, S100B, S100PBP, SACK1C, SAMD10, SAMM50, SAP30BP, SARS2, SART1, SART3, SAT1, SAV1, SBF1, SBNO1, SCAF1, SCAMP3, SCAND2P, SCAND3, SCARNA1, SCARNA13, SCARNA16, SCARNA18, SCARNA22, SCARNA4,
SCARNA5, SCGB1C1, SCLT1, SCLY, SCN2B, SCN4A, SCO2, SCRIB, SCUBE3, SDCBP2, SDF2, SDHA, SDHAF1, SDHAF3, SDHD, SEC14L1, SEC14L3, SEC14L5, SEC23IP, SELENOK, SEMA3B, SENP1, SENP8, SEPHS2, SEPTIN9,
SERHL, SERP1, SERPINB1, SERPINB13, SERPINE1, SERPINE2, SERTAD3, SESN2, SETBP1, SETD6, SEZ6, SF3B5, SFRP2, SFSWAP, SFT2D2, SFXN3, SFXN4, SGK3, SGTA, SH3BGRL3, SH3BP1, SH3GLB2, SHANK3, SHARPIN, SHC3,
SHISA2, SHISA5, SHISAL1, SHKBP1, SIPA1L3, SIRT6, SIRT7, SIX1, SIX6, SLC12A9, SLC13A3, SLC19A2, SLC22A1, SLC22A17, SLC22A4, SLC24A1, SLC25A10, SLC25A24, SLC25A26, SLC25A3, SLC25A35, SLC25A42, SLC25A6, SLC26A2, SLC27A2,
SLC27A3, SLC2A12, SLC30A6, SLC31A1, SLC35B2, SLC35D4, SLC35E4, SLC37A1, SLC38A6, SLC38A7, SLC44A2, SLC46A1, SLC46A3, SLC4A11, SLC4A1AP, SLC50A1, SLC52A2, SLC5A1, SLC66A1, SLC67A1, SLC67A2, SLC68A1, SLC6A20, SLC71A1, SLC9A9,
SLC9D1, SLCO2B1, SLEAR, SLITRK1, SLX4, SMAD4, SMARCAD1, SMARCC2, SMC1A, SMG8, SMIM14, SMIM15, SMYD5, SNAP29, SNAPC4, SNHG20, SNHG7, SNIP1, SNORA10, SNORA16A, SNORA17A, SNORA17B, SNORA19, SNORA21, SNORA26,
SNORA2C, SNORA33, SNORA38, SNORA4, SNORA41, SNORA44, SNORA51, SNORA52, SNORA55, SNORA56, SNORA57, SNORA6, SNORA61, SNORA62, SNORA63, SNORA64, SNORA67, SNORA68, SNORA70, SNORA70E, SNORA71A, SNORA71B, SNORA71C, SNORA71D, SNORA74B,
SNORA80B, SNORA81, SNORD10, SNORD100, SNORD101, SNORD110, SNORD117, SNORD12, SNORD124, SNORD12B, SNORD12C, SNORD138, SNORD17, SNORD1A, SNORD1B, SNORD2, SNORD21, SNORD22, SNORD24, SNORD26, SNORD27, SNORD28, SNORD29, SNORD30, SNORD31,
SNORD32A, SNORD33, SNORD34, SNORD35A, SNORD35B, SNORD36A, SNORD36B, SNORD36C, SNORD37, SNORD44, SNORD45B, SNORD47, SNORD51, SNORD52, SNORD56, SNORD58C, SNORD67, SNORD77, SNORD78, SNORD79, SNORD80, SNORD81, SNORD82, SNORD83A, SNORD83B,
SNORD86, SNORD87, SNORD88A, SNORD88B, SNORD94, SNORD99, SNRNP40, SNRPD3, SNTB2, SNX16, SNX27, SNX29, SOD2, SOST, SOWAHB, SPACA9, SPATA12, SPATA2, SPATA6L, SPDYA, SPHK1, SPMIP5, SPMIP8, SPNS1, SPP2,
SPRR3, SPRTN, SPSB3, SQSTM1, SRA1, SRD5A1, SREBF1, SRP14, SRP54, SRP72, SRPRA, SRRD, SRSF6, SS18L2, SSR4, SSRP1, STAC3, STARD13, STARD3, STAT4, STAT6, STC1, STIP1, STK36, STK38,
STRBP, STRIP2, STRN4, STX18, STX4, SUB1, SUCLA2, SUFU, SUGP2, SUGT1, SUPT6H, SUPT7L, SUV39H2, SWSAP1, SYNGR4, SYNJ1, SYTL1, TAF1C, TAF4B, TAF6, TAGLN, TAGLN2, TAMM41, TANGO6, TARDBP,
TBC1D15, TBC1D17, TBC1D2B, TBC1D3, TBC1D3F, TBR1, TCAF1, TCEANC2, TCF25, TCN2, TCP11L2, TDH, TEAD4, TECPR1, TEKTIP1, TEPSIN, TERF2IP, TESK1, TET3, TEX26, TEX38, TFAM, TFCP2L1, TFPI2, TFPT,
TGFB1I1, TGFBI, TGIF2-RAB5IF, THAP7, THAP7-AS1, THG1L, THOC6, THSD4, TIGD1, TIMM10B, TIMM13, TIMM21, TIMM22, TIMM44, TIMM8B, TIMP4, TIPE3, TKT, TM2D2, TMC6, TMCC2, TMCO6, TMED1, TMED5, TMED7,
TMED7-TICAM2, TMEM106A, TMEM107, TMEM117, TMEM132A, TMEM135, TMEM143, TMEM14A, TMEM14C, TMEM168, TMEM18, TMEM185A, TMEM186, TMEM200A, TMEM201, TMEM205, TMEM208, TMEM216, TMEM243, TMEM244, TMEM248, TMEM25, TMEM266, TMEM268, TMEM52B,
TMEM53, TMEM59, TMEM60, TMEM72-AS1, TMEM81, TMEM86A, TMEM91, TMPRSS4, TMT1A, TMTC4, TNFAIP1, TNFAIP2, TNRC6B, TNS4, TOE1, TOMM22, TOMM40, TOMM6, TOMM70, TOP1MT, TOPBP1, TOR2A, TP53BP1, TP53I11, TP53INP1,
TP53INP2, TPCN1, TPD52L2, TPGS2, TPI1, TPM4, TPMT, TPT1, TRAFD1, TRIL, TRIM3, TRIM65, TRMT112, TRMT5, TRMU, TRPC4AP, TRPT1, TRUB2, TSACC, TSC2, TSEN2, TSEN54, TSGA10, TSHZ2, TSKU,
TSLIG1, TSNAX, TSNAX-DISC1, TSNAXIP1, TSPAN10, TSPAN5, TSPYL1, TSPYL2, TSR3, TSTD1, TTBK2, TTC19, TTC3, TTC36, TTC38, TTC4, TTF1, TTI1, TUBA1B, TUBG2, TUFM, TUFT1, TUG1, TUT7, TWNK,
TXLNA, TXN2, TXNL4A, TYMP, TYMS, TYMSOS, TYRO3, U2AF1L4, UBA3, UBA52, UBAC1, UBALD1, UBAP2, UBAP2L, UBE2G2, UBE2L6, UBE2S, UBE2W, UBE4A, UBL4A, UBQLN4, UBTD1, UGT1A3, UGT1A4, UGT1A6,
UHRF1, ULK3, UNC119, UQCC5, UQCRB, UQCRC2, UROD, USP19, USP39, UTP14A, UTP15, UTP18, UTP4, VASN, VCPIP1, VEGFB, VEGFD, VHL, VIPR1, VIRMA, VMP1, VPS13B, VPS13C, VPS35, VPS36,
VPS39, VPS4A, VSIG1, VSIR, VTI1B, VWA5A, WBP1, WBP2, WDR27, WDR3, WDR31, WDR35, WDR53, WDR55, WDR6, WDR73, WDR74, WDR83, WDR83OS, WDR87, WDR89, WDTC1, WEE2, WIPI2, WIZ,
WTAP, XBP1, XPO6, XXYLT1, XYLT2, ZBED4, ZBED6, ZBTB2, ZBTB3, ZBTB7B, ZBTB8A, ZCCHC17, ZDHHC12, ZDHHC14, ZDHHC18, ZDHHC20, ZDHHC8, ZFAND2A, ZFAS1, ZFP41, ZFPL1, ZFYVE27, ZMAT2, ZMIZ2, ZMYM5,
ZNF142, ZNF175, ZNF184, ZNF197, ZNF20, ZNF205, ZNF212, ZNF217, ZNF226, ZNF227, ZNF23, ZNF251, ZNF252P, ZNF252P-AS1, ZNF267, ZNF271P, ZNF274, ZNF296, ZNF318, ZNF324, ZNF35, ZNF358, ZNF362, ZNF385A, ZNF407,
ZNF436, ZNF436-AS1, ZNF446, ZNF511, ZNF517, ZNF530, ZNF543, ZNF544, ZNF551, ZNF557, ZNF57, ZNF584, ZNF595, ZNF623, ZNF641, ZNF664, ZNF664-RFLNA, ZNF674, ZNF7, ZNF71, ZNF710, ZNF718, ZNF74, ZNF767P, ZNF768,
ZNF770, ZNF792, ZNF793, ZNF837, ZNF862, ZNF865, ZNF875, ZNFX1, ZNHIT2, ZNRF3, ZRSR2, ZSCAN25, ZSCAN30, ZSWIM4, ZSWIM7, ZSWIM8
